Organism: Danio rerio
Source: Alliance of Genome Resources disease annotations
Evidence codes: IEA electronic annotation

Associated genes (4):
- gbgt1l1 (globoside alpha-1,3-N-acetylgalactosaminyltransferase 1, like 1): implicated via orthology, IEA based on ABO (Hsa)
- gbgt1l9 (globoside alpha-1,3-N-acetylgalactosaminyltransferase 1, like 9): implicated via orthology, IEA based on ABO (Hsa)
- igf2a (insulin like growth factor 2a): marker via orthology, IEA based on IGF2 (Hsa)
- igf2b (insulin like growth factor 2b): marker via orthology, IEA based on IGF2 (Hsa)

Further genes annotated to more specific terms (9):
il4 mhc2d8.45b1 mhc2dab mhc2dbb mhc2dcb mhc2dgb timd4 tlr2 tlr4ba

Disease: echinococcosis
A parasitic helminthiasis infectious disease that involves parasitic infection of humans and domestic animals caused by the larval stages of tapeworms of the genus Echinococcus in the liver, lungs, spleen, brain, heart and kidneys.
Identifier: DOID:1496
Synonyms: echinococcal disease; echinococcoses; Hydatid Cyst; Hydatid Cysts; hydatid disease; Hydatidoses
Parent terms: is a parasitic helminthiasis infectious disease; is a Cestode Infections
Child terms with annotated genes: alveolar echinococcosis (7); cystic echinococcosis (8); Hepatic Echinococcosis (7)
